# Kinome_1975

Organism: Homo sapiens
Source: DSigDB
Evidence: kinase inhibitor profiling, Roche panel

Targets (2):
- CSNK1D (casein kinase 1 delta): Ki 12.5893 nM
- MAPK9 (mitogen-activated protein kinase 9): Ki 12.5893 nM
